Organism: Homo sapiens
Source: Harmonizome dataset GO Molecular Function Annotations 2025
Set type: molecular function
Association: gene-molecular function associations from curated gene annotations
Measurement: association by literature curation

Genes (38):
- ASH1L (ASH1 like histone lysine methyltransferase)
- CARM1 (coactivator associated arginine methyltransferase 1)
- DOT1L (DOT1 like histone lysine methyltransferase)
- EHMT1 (euchromatic histone lysine methyltransferase 1)
- EHMT2 (euchromatic histone lysine methyltransferase 2)
- EZH1 (enhancer of zeste 1 polycomb repressive complex 2 subunit)
- EZH2 (enhancer of zeste 2 polycomb repressive complex 2 subunit)
- JARID2 (jumonji and AT-rich interaction domain containing 2)
- KMT2A (lysine methyltransferase 2A)
- KMT2B (lysine methyltransferase 2B)
- KMT2C (lysine methyltransferase 2C)
- KMT2D (lysine methyltransferase 2D)
- KMT2E (lysine methyltransferase 2E (inactive))
- MECOM (MDS1 and EVI1 complex locus)
- METTL23 (methyltransferase 23, arginine)
- NSD1 (nuclear receptor binding SET domain protein 1)
- NSD2 (nuclear receptor binding SET domain protein 2)
- NSD3 (nuclear receptor binding SET domain protein 3)
- PRDM16 (PR/SET domain 16)
- PRDM7 (PR/SET domain 7)
- PRDM9 (PR/SET domain 9)
- PRMT2 (protein arginine methyltransferase 2)
- PRMT5 (protein arginine methyltransferase 5)
- PRMT6 (protein arginine methyltransferase 6)
- SETBP1 (SET binding protein 1)
- SETD1A (SET domain containing 1A, histone lysine methyltransferase)
- SETD1B (SET domain containing 1B, histone lysine methyltransferase)
- SETD2 (SET domain containing 2, histone lysine methyltransferase)
- SETD3 (SET domain containing 3, actin N3(tau)-histidine methyltransferase)
- SETD4 (SET domain containing 4)
- SETD5 (SET domain containing 5)
- SETD7 (SET domain containing 7, histone lysine methyltransferase)
- SETDB1 (SET domain bifurcated histone lysine methyltransferase 1)
- SETDB2 (SET domain bifurcated histone lysine methyltransferase 2)
- SETMAR (SET and mariner transposase domain methyltransferase)
- SMYD2 (SET and MYND domain containing 2)
- SUV39H1 (SUV39H1 histone lysine methyltransferase)
- SUV39H2 (SUV39H2 histone lysine methyltransferase)

Set: histone H3 methyltransferase activity
Link: http://amigo.geneontology.org/amigo/term/GO:0140938
